Organism: Homo sapiens
Source: Harmonizome dataset TISSUES Curated Tissue Protein Expression Evidence Scores
Set type: tissue
Association: protein-tissue associations by integrating evidence from manual literature curation
Measurement: association by literature curation

Genes (2166):
ATG4A, KIF9, DNMT3B, CRAMP1, GPX2, DMTF1, NOP53, COPB1, KCND1, CPXM1, BRDT, FAIM, CAPZA3, DPYSL2, IRX4, CCZ1B, GPHRB, EIF2S3, GPAT3, GAS1, CLEC4M, DYRK4, EIF5B, CTPS1, CDK19,
ESRRB, INTS8, COA6, FCER1A, ELMO1, APOBEC4, DNAJC25, KDM1A, GDPD5, ENKUR, GPHRA, FSHR, CLEC10A, GPBP1L1, CRY1, HRG, LRRC37B, FANCE, AMACR, CKS1B, LIN7A, GPBP1, KLHDC3, CYB5R1, KRT33A,
HOXB13, LRRFIP2, DHX40, HHAT, CDC20, DMAC2, BRMS1, FOXD4L1, ADAMTSL1, GPR137, GSTM1, FAM186B, ASMTL, ACACA, ADAMTSL5, DAZAP2, DGKE, CD302, BCL2L11, CFAP410, CAB39, LAMP3, CEP57, C9orf57, BAZ1A,
FASTK, BTBD9, GAREM1, B3GNT1, KCNMA1, BMP1, AP4E1, DIAPH3, FBXO15, GTF2A1L, IFNGR1, L3HYPDH, ATXN7L3, IPPK, HAUS2, LYSMD3, EBF1, AKT3, ACRV1, EIF2B3, HIPK2, GRB10, DZANK1, LDHAL6B, CEP170,
VIRMA, CTAGE8, CFAP91, GPR18, IFFO1, DR1, CALR3, EEF1G, HSD17B11, FARSA, EPHX2, AUH, MAP4, HAUS7, BBX, ARFGAP1, CXCL10, LRRC37A, DPPA3, EFR3A, CHURC1, FANCM, AP3M2, DEPDC7, MAP4K3,
ATP6AP1, ALKBH3, KLHL10, EIF5A, CYB5R4, CILP, HELLS, ABHD1, GAA, DNAL4, FOXD4, IFT57, AP5S1, IL20, HYDIN, DISP1, LETM2, CDK15, LTF, CCNP, LYPD6, FKBP5, CLGN, KCNJ13, BCL2L13,
IHH, BTBD1, ACSS3, CNTNAP3B, GSTO2, EXO1, CNOT6L, H2AC1, ABRAXAS1, CCDC14, DOCK10, GAB1, DIDO1, BCAR1, KAT7, FTL, DNTTIP2, TEPSIN, CPNE4, DNAJC15, CALCOCO1, ASB17, LAMP1, ANKRD7, GSC,
GPS1, MARF1, INSL6, BANF2, DNAJC25-GNG10, GARIN2, CASC3, COASY, GPAA1, MAGED1, ACSL1, CACNA1G, HORMAD2, KRI1, IL4I1, KCNE1, BAZ1B, DDX28, ALKBH7, H2BC1, ECT2, DEPDC5, DNAJC11, CCDC87, CAMK2B,
DMC1, CCIN, LRSAM1, DRC11, ASB7, C1QTNF7, ARG2, PRMT2IP, M1AP, ABHD11, FAM170A, FRRS1, HIKESHI, HDAC11, GPD2, IL25, LMBRD2, FLACC1, DNAI1, LUZP4, DMPK, RIPOR1, LSMEM1, INTS13, AKNAD1,
BBC3, ANP32B, EPHX1, ASCC3, MAP2K7, FHL5, KIF3B, HERPUD2, KIAA1549, LSG1, ELL2, DPY19L2, ERCC2, CTNNA1, DDIAS, ARSA, DRC8, GNAI2, TERB1, KCNT1, CFAP65, DYNC2H1, EP400, GTF2H2C, ABHD17AP1,
AIF1L, FBXL19, ELOVL2, GGA1, AGPAT3, GLIPR1L1, CCDC66, ERRFI1, CEP72, DNAJB6, CNOT7, FAM9C, TLE5, FNDC7, DHRSX, CHCHD4, GBP3, CCDC136, ARHGEF39, KCNN4, DEK, HSFY2, DKK2, DNAJC10, CYLC1,
KLK3, PCOTH, GEMIN5, DEFB106B, HSF5, AGBL3, DKKL1, ARRB2, KCMF1, GLG1, ARMC10, COPB2, EML5, CEP76, ASB9, CEBPZ, AKAP13, MED29, CHID1, ASXL1, GOLGA8EP, BBOF1, IFT43, CEP135, CNOT3,
KDM5A, MCAT, KIF2C, CDC25B, IMPACT, CARHSP1, ARPC4, FERMT1, BRCC3, ERGIC1, LIN28A, LRPPRC, ABHD12, HEATR9, QTGAL, ANTXR1, ITPRIP, PUDP, LIN9, CLMN, HDHD2, EFCAB5, ANKIB1, BLOC1S3, LARS2,
FER, KIFC3, MCPH1, ASXL2, CCDC181, CDK8, WASHC4, APPL2, IL12RB1, DDX24, BPIFA3, ATP2C2, DHX36, CENPP, ACSBG1, ISL1, ARL14EP, KIF26A, CTTN, KLC4, HCFC2, ADCY5, CARF, EDEM3, CPD,
GASK1B, AKR1C8, MBD6, FAM76B, GK3, GIN1, MAU2, ADD1, LRRC8B, ABHD17A, ACE, IPO13, HLF, LEF1, ADRA2A, CMTR2, BBS5, ADGRF2P, DENND1B, HSPA1L, HSPA14, DEFB124, HASPIN, BTG4, CIB4,
INTS1, ADAM7, GTF2H3, MAP3K15, GLI4, MAGEB18, KPNA3, ATG7, DNAH11, FBH1, ACP3, ARHGEF40, CCSER2, DEFB127, HINFP, HCCS, BOD1, ACT, EFHB, ADCK5, EPM2A, FRK, FKBP15, DSC1, AANAT,
CARS1, LY86, G2E3, CDKL3, ACVR2A, MBTPS1, CLDN5, HM13, ADRA1A, ERI1, ANAPC11, CENPI, H1-9P, ENPP2, ATP5PO, ERN1, BARHL1, HSPA4L, ERMARD, MATR3, GCNA, ATL2, CENPU, LRTOMT, FAM24B,
INTS2, GNAL, CPXCR1, FLRT3, EFCAB6, KRTAP6-2, ADGRA2, LIG3, KLHL7, CEP85L, CXCL16, GAD1, ADRA1D, LVRN, HNMT, CNN1, LRP10, ASB5, LRP5L, LINC00477, BPIFB2, MAP7D2, FAHD2B, HECTD3, ACR,
GUCA1A, MCM10, GSTM3, HAT1, GRM1, KCNK6, DCAF11, GARIN3, EGLN2, ABCB5, ARHGEF10, ABCC12, LYPD4, LYPLA2, CLEC1B, ITM2C, DDHD1, GOLGA6A, GTSF1, EPB41L5, LUZP1, GABPB1, ATP11C, CHD5, CIP2A,
IZUMO2, SPACDR, ARMH4, CDK16, DCAF6, AHCY, RMP64, DEPDC1, C1orf56, SPOUT1, EIF3A, GPR135, CS, CARD17P, MAD2L1P1, KNL1, ANKEF1, GABBR1, CABLES1, HDAC5, AHCTF1, DNAJA1, GLE1, AQP8, FAM174B,
RIGI, DHX30, KIAA0586, GOSR1, B4GALT1, CLEC12A, HS3ST1, CAND2, DDI2, CSNK1G2, DDX11, TENT5A, DNAAF19, GPI, CHMP4B, LIN7B, ALDH3B1, FARP2, KLK4, ADAM11, DDX31, H2AC11, JPT1, GARIN4, ACTA1,
DNTT, DEFB132, EMC1, GOT1, GPATCH8, BCL2, DENND5B, KLF7, ITGA4, HHIP, HADHA, DNAJB1, HSPBAP1, HSFX2, DUSP15, ITGAV, H2BW1, CNNM4, IGSF1, MAT2A, KATNBL1, GLUD2, ETF1, HMCN2, GUF1,
CEP43, KIF24, GTF2IRD2, HIPK1, CFAP70, CDR2, COL6A5, CYP39A1, GPRIN1, LEFTY1, ATP6V0A1, GNAQ, INHA, COPS4, CETN3, C3orf38, LRRK2, PLAAT5, CACNA1H, CERS3, HPSE2, CUL3, APOL3, CSRP3, KDELR2,
COG4, FGD4, GPAT2, CUL5, IL16, TEKTL1, ARHGEF10L, ME1, ADAD2, FRYL, MATK, HERC2, TMEM266, INPP4B, AMPD2, IRGC, GRHPR, BAG2, G3BP1, DNAJB13, EDEM1, DMRTC1B, DYNC1I2, FMNL3, CPXM2,
GCC2, GALC, CAPN11, CREB1, HSD11B1, HACL1, IKBIP, ANKRD23, DCST1, ACTG2, CDKN2AIP, CLASP1, MAN2C1, COBL, DDHD2, CGGBP1, CCT2, CATSPER2, EMILIN3, FREM1, ABHD2, MAPK15, ANLN, KPNA1, AEBP2,
CIART, ANKRD13C, ARHGEF7, DCTD, EFCAB13, EDRF1, DGAT2, CDK5RAP1, B4GALNT3, IPO5, GOLGA6B, IL1RAPL1, DCAF12, AKAP8, CEACAM21, MAMLD1, ETNK2, DNAAF11, EBPL, ILDR1, EXD1, CHKA, LRRC55, CNOT2, C16orf46,
APOA1, CSMD3, FYTTD1, AGBL2, ARHGAP5, FBXL22, FBXO21, ADRB2, ARHGAP22, MED24, KPNA5, GCLC, CATSPER1, AKAP14, AQP11, FGFR1, ADARB1, KRTDAP, CWC15, CABIN1, LZTS2, GTF2B, GLIPR2, GRB14, DTNA,
DCLRE1B, HSPB9, KIF22, MAN1B1, DMRT1, MAMSTR, APPBP2, DYNLRB2, JAKMIP1, GLT1D1, BRAF, AURKAIP1, FANCL, DNAH5, KLRK1, HIBADH, BPIFB1, ABCC10, GRINA, IDH2, CABYR, ASNS, KANSL1, CTPS2, MARCHF10,
LRRC37A3, CST8, CCDC91, E2F8, AKR1C3, IWS1, FASTKD2, ANKRD27, KRTAP21-3, CFH, CLUH, DCAF13, GRID1, ZNG1E, DNAJC5G, CDK10, AKR1E2, KLK11, ADGRF4, FOCAD, FAM9B, ADPRM, ADSS1, DNAH17, CTSS,
LIN28B, ISY1, CTNND1, ACTL6A, HMGB1, ERCC6L2, HID1, BAZ2A, DPT, BRD9, CTNNBL1, CDK5RAP2, LEFTY2, CRCP, CHAMP1, GLCCI1, CDC42BPA, LTN1, ATPAF1, INCENP, AKAP12, DNAH3, CABS1, CIRSR, CASKIN2,
C1orf87, BMPR1B, ATOSB, IL15, ENAH, LARP7, LAMP5, CCAR1, ITGA3, CAMKV, EXOC4, IPO11, FIGNL1, GAPDH, GOLM1, ESPN, IQGAP2, FANK1, CDH2, CDADC1, JAKMIP3, BCLAF3, ACOT9, CMTM5, CCDC86,
CSTF3, CLPB, ETV2, LIMS3, POPDC1, HAUS1, ALG13, HMGCL, ANKRD13A, CDC14C, ETAA1, AMOTL2, AMOTL1, LPIN1, C10orf90, KIF21A, FAM241B, BRSK1, IFT88, LMNTD1, GGN, C18orf32, LCP1, KAT5, GSTM4,
COL13A1, CDK14, GPS2, FBXO4, LYZL4, APLP2, KLK2, ARHGAP45, FAM184A, FIMP1, BTBD2, HDAC2, ERGIC2, CARMIL1, C9orf78, CT83, RETREG2, LGTN, KCTD12, BAHD1, GPRC5D, ERVW-1, ASB14, DNAJC5B, GAL3ST4,
DNAAF3, BLTP1, LPAR6, ADAM29, CTNNA2, FSCN3, CEACAM19, FNBP4, LYZL6, ADH1B, DCST2, GSPT2, FHL1, CPLANE1, DDX25, FDXR, KPNA2, MAD1L1, LPCAT1, LRTM2, IQUB, GINM1, ANO4, CCNA1, C2CD3,
KDM3A, HSD3B7, MANEAL, MIMS2, ERP29, BUB3, CAPN14, DCDC1, AHNAK2, LMF1, DBN1, FAM81B, FRMD4B, GNG5, HDAC1, ODAD1, EMC10, ERMP1, ANKRD20A1, CGREF1, GART, ADAM21, GZF1, JRKL, IFT74,
CDH13, MAP1B, GREB1L, ACTRT2, DHCR7, ADGRG1, HDGF, HSD17B3, C3orf18, EGF, C1QTNF6, AKR1B15, CATSPERD, DDX10, MED1, CYTH2, MCU, WASHC2C, BRS3, ERFE, GOLGA2P5, PHETA1, COQ9, ELP4, CXCR3,
MAP1LC3B, AGFG1, MAN2A2, DOCK8, IFIT1, IMP4, IKZF5, CNST, DIO2, DEFB106A, ACYP1, CLDN14, FOXM1, DPEP2, SLF1, ARID3B, FIZ1, DHX29, CATSPERE, CBLL1, CLTC, ERCC6L, CCNL1, LNX1, DHCR24,
CCNI, MAGEA11, CAMSAP1, FXR1, CHTF8, DNHD1, LMAN2L, CLTCL1, CLU, GAPDHS, DIPK2A, ATRIP, MDM4, FAM133B, ECM1, LANCL2, ARHGEF6, GBP4, IL37, CCNY, CDC14B, LHX9, ACTL7A, ARFIP2, HIPK4,
CMTR1, MAMDC4, FNDC3A, ATG4C, CYS1, FRMD8, CTDSPL2, DAZ2, FOXP1, GRK4, C2orf66, CEP41, C18orf54, MAPKAPK2, ERO1B, FRMPD1, DKC1, ARHGEF12, CCDC62, ALG2, ALDOA, KIAA0319L, CNNM2, CEP95, AREL1,
ANO6, EDC4, EIF2AK3, ARFGAP3, CAMP, EIF3L, ANKRD49, HOXB4, CNKSR2, FADS1, JARID2, ESR2, GJA9, CCNG1, EZH2, HNRNPU, ARNT, ABCA5, DEFB126, LINC02903, FUT4, CAST, CMTM6, HSP90AA1, FGFBP3,
FATE1, KCTD17, CDC7, ACSL4, ANKRD20A3P, COX6A1, CIPC, CUL7, ARMC12, ATP9B, COL23A1, ANO1, IGFBP7, ECD, CTRB2, BUB1, MCM9, CRYBG3, EIF4E, CFAP52, CDK12, CDH12, MAP3K2, GGPS1, JUN,
GRHL3, DARS2, HBP1, ANKLE2, COX18, ADAM20, DDX11L8, KDM4C, IMP3, CREBRF, CATSPERG, KNSTRN, DNLZ, FAM111B, HOOK1, CPEB1, KMT2B, CAMSAP3, DTX3, EIF2AK2, MARCHF7, BBS4, EEF1E1, GNRHR2, EXD2,
HGD, BAGE2, KIF2A, GABARAPL2, CD46, BCLAF1, ARGLU1, FAN1, EEF1D, CCNB3, MAST2, MDN1, EPHA10, GNA13, GGA3, ACTRT1, LRRC26, CDCA2, MCCC2, DGLUCY, KIF27, LONP2, NIBAN2, DGKH, CCDC126,
HSPB7, GFI1, EPC1, DEFB128, DNAJB14, ENOX1, GALE, KLHDC10, DYNLT1, CEP70, ESCO2, CWC22, COX7A2L, APOLD1, HEY2, DEFB118, ASCC2, MED20, ARHGAP12, HSPH1, KIDINS220, AURKC, CTSZ, AKAP4, BCL9L,
CIMIP2A, COPS7B, CALML4, KIF18B, ADPGK, DYNC2LI1, GNPDA1, EXOC7, CREM, FGF8, CTSL, ATP5IF1, BRAT1, MCF2, CCZ1, C2orf69, DIS3L2, CPSF2, ARHGAP17, HVCN1, ENSA, H3-4, KIZ, DMD, KIF3A,
KDM2B, EMG1, ASAP3, EHMT1, AGXT2, EARS2, KCNIP1, MADD, DENND6A, DAW1, ANKRD6, DHX57, CRYZ, ARL6, CCDC70, C19orf18, AP1M2, FGD5, MAP7D1, VPS35L, GLMP, DHX15, DMRTA2, EGFL6, DENND2C,
DUSP4, FNDC3B, CHD1L, EDNRB, DYRK3, ENPP6, DOCK11, EIF5, DNAJC30, CHDH, IL4R, LRGUK, DAZ4, HDGFL3, DEFB119, COX20, ADK, KLHL13, AMBRA1, GRIPAP1, KNTC1, GIGYF2, SHTN1, AGBL5, BEAN1,
CHFR, CLIC1, MANSC1, LEPROT, FSCB, ARV1, CSE1L, H1-7, MAGEE1, DPY19L2P2, ARRDC4, CST9L, COG2, GOLGA1, DDX52, CDNF, ADGB, E2F7, CEP120, AGAP1, ARHGAP30, FRAT1, DPEP3, AHI1, DDI1,
HSD17B2, DNAJC27, FBXO33, LUM, CTU1, CDC25C, ATP8A2, CUL2, CPA5, GTF3C4, ATAD2, AIF1, DCP1B, KLHL12, EPS8L2, MAK, ETV6, DDX19B, CRYZL1, CEP128, FAM20A, CDYL, KHDRBS3, LRRN1, DMRTC2,
KDM4D, GTPBP2, GRK5, CEP97, ISG15, CDK17, BPNT2, B3GLCT, RUSF1, HPGD, GALNTL5, GML, DRC7, DYNC1LI2, CPZ, CELA2A, CERS2, LCP2, DEDD, CFL1, H3-3B, DPY19L3, DCTN4, RLIG1, CSMD2,
EIF4G3, ICE2, DDAH1, DGCR8, HECTD1, EMD, EXOC3L2, ATG9A, FHOD3, ESYT3, ARMCX3, ACOT13, GLT8D1, MED22, CYP11A1, GLYR1, FBXW5, ABCA8, LMBR1L, ARFGAP2, CHPT1, ALDH3A2, KRTCAP2, ATPSCKMT, DZIP1L,
GSN, FER1L5, FZD1, CDY1, KIF4A, CCDC6, DZIP3, HEXIM2, HSD17B6, APOBEC3G, CFAP263, CLDND2, KCTD9, CDC42EP4, EFHC2, BAGE3, GPRC5B, CFAP45, LPGAT1, FAR2, DNAJA4, HARBI1, NAXD, FAM163A, DPP8,
CDH24, CHMP7, GDF7, AP2A2, FCGR2A, HAUS6, MAGED2, EIF4B, EXOC1, ARID4B, CNOT1, GIPC2, PRORP, CMTM1, BIRC8, ACTL9, BTBD6, CYP4F22, CTNS, IL13RA2, ABCC11, MED25, GMEB2, CCP110, INTS7,
ELAVL2, DAZ1, ASZ1, FITM2, FNDC1, KASH5, DRC4, CUL9, ELOVL7, KIF1C, GDAP1, LBX1, COG5, CAPS2, HORMAD1, FXYD1, EML6, ATIC, CEND1, ELMOD2, BRD8, ANKRD28, ACSS1, INCA1, CELA3A,
LRWD1, DDX27, ANKMY2, GUK1, COMMD4, GOLPH3, GRPEL1, DNAH10, CDKAL1, DRG1, ADAM2, BRCA1, FBXO9, DEFB129, MAP3K13, IVNS1ABP, ECM2, CCDC39, AATF, HERPUD1, LARP1B, AK8, CSNK1G3, ARL1, ACE2,
LANCL1, BOLL, ANAPC4, MALT1, MACROD2, CCDC25, FHOD1, LDLRAD4, GEM, JHY, AKAP3, ADAM32, CCNL2, DLGAP1, NIBAN1, CRISP2, LEMD3, GPATCH11, ZNG1C, LIMS1, DEFB107B, ART3, INTS10, LYZL2, FBXL7,
CHIC1, HINT1, DUSP19, BTBD7, KRT8, DNMT3A, HTR2A, DUSP7, DHX32, CLEC2D, GRAMD1C, GKAP1, DNAI2, FSD1, GK2, MCM4, APMAP, AGR2, DPPA4, ATP8B3, KTN1, ACTR1A, ATG10, FAF1, DNAAF1,
AK7, CYB5B, ADCYAP1R1, FAM220A, DDX20, DUOXA1, FKBP10, ATXN2L, CENPQ, FLYWCH1, FBLIM1, LSR, DCAF4, DNMT1, EGR2, CHST14, ALPK2, GNA12, KDM5B, MAP7D3, CAPG, HPD, CCRL2, FAM131A, CHEK1,
ACTL7B, KLHL20, ASPG, CCDC110, MBNL3, KHDC3L, JKAMP, GPX4, CYP27C1, DMRT2, MAEL, LOXHD1, ANKRD26, CDH3, DDX53, FANCB, LETM1, CNTN4, LRRC52, ACP4, EPRS1, ADAM5, CRYGD, LZTFL1, CEP152,
CEP290, FGF22, ARFGEF1, HOMEZ, CRISPLD2, KIAA2013, ARHGAP33, LIPJ, DUSP28, DHRS1, DAZ3, HDHD5, CCDC180, MBOAT2, MTNAP1, ANKRD12, DNAJC16, CNDP2, CALCOCO2, ARHGAP44, AZGP1, MED23, ERLIN2, FBF1, ACSL6,
KALRN, KLK6, AFF2, INTS3, FOLH1, GMCL1, MTRFR, COX6B2, ARHGAP8, CLNS1A, IFT80, ATL3, FEM1C, EPHA6, ILKAP, CSTL1, DENND6B, LSM14B, EYA4, DDX55, LPAR1, FAM53A, ALDH5A1, BOD1L1, DYNLRB1,
ATG4B, WASHC3, SPMIP6, DNAH1, KCTD3, MAP1S, GPN1, GDF6, MATN2, ELAC2, KLC2, HIC2, MINDY1, SIRAL2, ARHGAP11B, CAP2, KRT80, IPO8, PRXL2B, EPHX4, GSTM2, ACTR8, C20orf141, GPCPD1, ARHGAP20,
MARVELD3, SLF2, GRK2, GNRHR, HEATR5B, CCDC88A, AGBL1, ALG1, CLDN12, EFHD2, ATF7IP2, MINDY3, ABT1, GOT1L1, TIMCC, FKBP6, ARIH2OS, ANKRD34A, WHRN, DIPK1C, ADORA3, DHX33, IZUMO1, COPE, LRRC19,
ALKBH6, CHRM3, DMRTC1, KIN, LCMT1, LHX8, COX17, GALNT14, GLB1, CLPX, GET4, DPY19L1, ODAPH, ART5, LSM14A, DNAH12, ATE1, CRY2, ITPRIPL1, GTPBP4, CLDN2, DBF4, CXXC1, LIPE, GOLGA8F,
CHPF, CYB561, FAM13B, APLF, EQTN, CTCFL, ATP6V1E2, IGFBPL1, CACFD1, ATP5F1A, SACK1H, INO80, BAG3, CADPS2, ATXN7, INPP4A, EIF2AK4, FLT3, EEF1B2, CCDC92, ADAMTS13, GLIPR1L2, IL11, H3-3A, CES2,
INSL3, LIG4, IDE, MDC1, HSFX1, LMLN, GIMAP2, LRIT1, ATP1A4, DDX4, LIAS, BSPRY, GOLGA8G, CEP19, INTS6, ING1, POFUT4, CDY1B, CELF1, ITGB3BP, HS2ST1, IGSF11, C16orf78, CASP4, IGF2R,
GNPTG, KLK7, DPH3, GSG1, LRRC3, ELP2, DGKD, CYB5R2, FAM194C, INO80D, GRSF1, KRT23, CD2BP2, B4GALNT2, HAS3, IRF2BP1, ADO, FBXO24, LATS2, DCAF16, KATNAL2, LAMB4, LRRCC1, GABRB3, HMX2,
AK9, HYCC2, DNAJB8, FMO5, MUCL3, HNRNPAB, CETN1, ACTR1B, MDH1B, CFAP58, GORAB, LOXL4, FBXO38, CEP85, LRCH3, KANSL3, SPATA31H1, GPR157, HYLS1, CCNYL1, ATP11B, FAT2, ARID2, C1QTNF9, BIRC2,
FAM187B, CCDC59, ARMCX4, H3-5, LPAR3, DHODH, CTSF, FBXO11, MAN1A1, CELF2-AS1, SPACA9, INPP5F, ETV5, L3MBTL4, ERAP1, EXTL3, BAG6, ALMS1, CSPP1, ASB3, ALDH1B1, KIFC1, GLRX2, GEMIN4, POLR1G,
KRT72, AP2B1, ARHGAP19, MBD2, ETV1, ASAH1, FBXO7, ANKMY1, EPC2, DEDD2, ARHGAP11A, CDIPT, FOXA1, CYB5R3, IZUMO4, IGSF10, AQP5, COTL1, AP3M1, IL17RE, KDM4B, DAOA, SAXO6, IRAG2, LYPLA1,
BCAR3, ATAD3A, GLUL, ANKAR, SLC60A2, DDX3Y, DHDDS, ARSK, MCM8, FMR1NB, LEMD1, DYRK1B, CIAPIN1, CPSF7, BAZ2B, IL17RD, AACS, ADAT1, JAG1, MASP1, ABHD15, POGLUT3, HS6ST2, KCTD7, JAZF1,
HSPA9, DMRT3, ARMC3, MCM3, GCNT2, MAP4K5, COPG1, SPEM2, ABCF1, ADAM33, DONSON, JPT2, FAM209B, ARHGAP42, CEP63, ENPP3, FSCN1, DSTN, ELOVL5, FEZF1, LYAR, LAS1L, A2M, KLHL25, FECH,
ASPSCR1, BRD4, MAMDC2, CPE, AJUBA, MBD4, KAZN, ANKRD37, LRRC41, HHLA1, BCKDHB, MBNL1, C19orf12, GPR87, HESX1, CEP44, CSTA, IL7R, COA7, ARSB, KAT2A, FBXO25, HENMT1, EDNRA, HPS4,
CFD, ISG20L2, ACKR3, MEA1, ASF1B, HSFY1, BMP8B, CMTM2, DECR2, DTL, EMSY, LDHC, DEFB108B, ALDH1A2, HIBCH, ATP8B2, DAP3, GBE1, FANCD2, ABCA12, CDCA3, IGLL1, CNTN3, IFT122, GMPS,
ACAD10, C9orf72, IPO7, C11orf52, AHCYL1, GOLGA5, C5orf46, BRME1, KSR2, CNNM1, CRISPLD1, ACSBG2, BLTP2, CCDC9B, CUL4B, GARNL3, DZIP1, HSP90AB1, DRC9, PLPPR5, C1orf159, C2CD2, CCT5, CRYGB, AIDA,
KANSL1L, EGFLAM, CFAP68, ARHGEF26, LRRC3B, GADL1, MAGEH1, GCNT7, KDM2A, LYRM2, ADAD1, BRF1, CACYBP, DDX60L, KCTD19, HACE1, DSG1, DNAH2, MBD1, DYM, C1QTNF9B, KIF6, ALS2CL, DEFB107A, FAM107B,
KEL, CNOT4, H6PD, ATP10A, ANO10, ADCY10, CAPSL, IGFN1, CEP192, LGI4, DCXR, HYPK, CDK5, MAP3K12, MAP4K4, HACD2, ADAM18, EGR3, CNTROB, CTTNBP2NL, GNA11, KLF17, EFNB3, ARL15, TLCD3B,
KRR1, CPS1, BLVRA, GLRX5, FAM209A, DPP4, KIF20B, DRAM2, GSTCD, CNNM3, MCMDC2, KIFAP3, GORASP2, FAM8A1, AMHR2, DERL3, HK2, HP1BP3, ANXA11, HLTF, AKR1C2, ADNP2, ATF7IP, GNG11, DDX43,
CDHR1, ARL4C, ABHD16A, DMRTB1, DUSP10, CTRB1, AOPEP, KREMEN2, DRC1, KIAA1586, LCA5, INHBA, ATMIN, CEP164, ERBIN, ARL8B, ALKBH2, ARHGEF3, BABAM2, IQCN, HSF2BP, DEUP1, HARS1, CA14, CMPK2,
CACUL1, CCT6B, CCDC90B, MAP10, HNRNPA3, IQCE, CYTH1, CALHM6, GAPVD1, TASOR, CXorf66, FSAF1, ISYNA1, CLASP2, JTB, CDIP1, MB21D2, COXFA4L3, CST6, MARCHF8, IKZF2, GPHN, KRAS, ARHGAP27, DAZAP1,
CD300LG, CEP170P1, COLGALT1, CNOT10, AIG1, EFCAB3, CCDC40, HTR7, CIZ1, AKT1S1, DMRTA1, CNOT8, CTAGE1, AMPD3, MAGEA1, BRD2, CCAR2, KPNA4, GIMAP7, DAGLB, FAM162A, DCAF17, DAZL, FARSB, ALDH9A1,
CCNB2, IVD, MAK16, FRMPD2, CTAGE4, HSDL2, ADCYAP1, ATP6AP2, KCTD18, CYTIP, IFT172, LRAT, CPEB3, MIA2, CACHD1, DSE, CBFA2T2, ERI2, EIF2B4, CEP104, GPR161, LDLRAD3, MAP2K4, CEP112, ANKRD13B,
ACTL8, DNAH7, KIF2B, FTHL17, DNAH8, BMP2K, VPS50, EPPIN, FIP1L1, EFCAB10, AKR1C1, GNS, BCAP29, MAD2L1, MCM2, ASXL3, ADAM30, CSNK1A1L, LLGL2, CDY2A, IKBKB, GAPT, DIS3, CKAP2, FANCI,
CKAP2L, DLGAP2, LPCAT4, EIF4ENIF1, HSPA13, LYZL1, ARPP21, BLZF1, KIF18A, LPCAT3, SPATA31F1, ASIC3, BMX, GXYLT1, EML3, GPC5, ASRGL1, FBXO31, GLT8D2, DCBLD2, EPS8, DSG4, ALG5, LRFN4, GASK1A,
ELMO2, DEFB125, ENGASE, ARL13A, ODAD2, CSTF2T, CLCN3, ATG9B, FAM111A, EFCAB12, CGAS, B3GALNT2, CC2D1B, ERG, C1orf198, CNEP1R1, AKAP1, DSN1, GALNT7, CDC42EP3, CSTF1, BRAP, CWF19L2, CLDND1, PLAAT2,
CHMP4A, BAP1, KPNB1, SOFU1, FRMD1, BDP1, F3, CAND1, ANAPC7, FOXJ1, ACBD5, ATG16L1, FEZ2, DLEC1, AP5M1, GRB7, CYLC2, CHST4, DALRD3, APAF1, BMPR1A, ARSD, FNDC8, KLHL15, KCNMB2,
BTRC, ARHGAP36, CHST9, KANK1, EIF4EBP1, FBXL5, GLIS3, DNAJB12, AR, DCAF15, CBLB, AFF3, CLCN2, LGALS8, HYCC1, CDK2AP1

Set: male reproductive gland
